GOBP_RISC_COMPLEX_ASSEMBLY
Homo sapiens, MSigDB 2026.2.Hs, GO biological process

RISC complex assembly

Exact source: GO:0070922

Members (12):
ADAR, AGO1, AGO2, AGO3, AGO4, CLP1, DHX9, DICER1, PRKRA, TARBP2, TSN, TSNAX
